GO term: response to ethanol
Species: Danio rerio
Database: Gene Ontology annotations
Description: Any process that results in a change in state or activity of a cell or an organism (in terms of movement, secretion, enzyme production, gene expression, etc.) as a result of an ethanol stimulus.
Identifier: GO:0045471
Parent terms: is a response to alcohol
Child terms with annotated genes: cellular response to ethanol (2)
Aspect: biological process
Evidence codes: IDA direct assay; IMP mutant phenotype

Genes annotated directly (7):
- ache (acetylcholinesterase (Yt blood group)): acts upstream of or within, IDA PMID:17888594
- adcy5 (adenylate cyclase 5): acts upstream of or within, IMP PMID:19571131
- entpd1 (ectonucleoside triphosphate diphosphohydrolase 1): acts upstream of or within, IDA PMID:17698255
- entpd2a.2 (ectonucleoside triphosphate diphosphohydrolase 2a, tandem duplicate 2): acts upstream of or within, IDA PMID:17698255
- entpd2b (ectonucleoside triphosphate diphosphohydrolase 2b): acts upstream of or within, IDA PMID:17698255
- fgfr1a (fibroblast growth factor receptor 1a): acts upstream of or within, IDA PMID:23800254
- foxp2 (forkhead box P2): acts upstream of or within, IDA PMID:23800254

Further genes annotated to more specific terms (2):
- psmb1 (proteasome 20S subunit beta 1)
- glra1 (glycine receptor, alpha 1)
